# undergone

Organism: Homo sapiens
Source: Harmonizome dataset GeneRIF Biological Term Annotations
Set type: biological term
Association: gene-biological term associations from literature-supported statements describing functions of genes
Measurement: association by literature curation

Genes (38):
U2AF1, DDR2, ZEB1, CALR, MEFV, IGF1, CYP3A4, ERCC1, SRSF2, MPL, STC1, TXN, JAK2, HLA-B, LEP, CXCL11, TP53, UCHL1, HSP90AB1, SNAI1, FUT2, ITGA2B, MMP7, EFNA1, PTPRC,
MIR203A, AXL, H19, BRCA1, IL23A, BRCA2, ITGB3, ADIPOQ, CHGA, IL18BP, MTNR1B, DDC, C3
